Reproduction
Homo sapiens, Harmonizome dataset Reactome Pathways 2014

The production of new individuals that contain some portion of genetic material inherited from one or more parent organisms. (Gene Ontology, GO_0000003)

Link: http://www.reactome.org/PathwayBrowser/#/R-HSA-1474165
Set type: pathway

Genes (26):
CATSPERD ACR B4GALT1 ADAM2 CATSPER1 CATSPER4 IZUMO2 CATSPERG ZP3 IZUMO4 HVCN1 ADAM30 ZP2 CATSPER2 KCNU1 OVGP1 CD9 IZUMO3 SPAM1 IZUMO1 ZP4 CATSPER3 ADAM21 ADAM20 ZP1
CATSPERB
